NEK11 (Homo sapiens): relations recorded in curated interaction databases

NEK11 interacts with APP (BioGRID) [PMID 21832049]; BLM (BioGRID) [PMID 24239288]; CDC37 (IntAct/BioGRID) [PMID 32707033]; FAR1 (IntAct/BioGRID) [PMID 32707033]; FKBP5 (IntAct/BioGRID) [PMID 28514442, 33961781]; FKBP8 (IntAct/BioGRID) [PMID 32707033]; HADHB (BioGRID) [PMID 31536960]; HERC2 (BioGRID) [PMID 25476789]; HMGN2 (IntAct/BioGRID) [PMID 30021884]; HSP90AA1 (IntAct/BioGRID) [PMID 22939624, 32707033]; HSP90AB1 (IntAct/BioGRID) [PMID 22939624, 32707033]; MFHAS1 (IntAct/BioGRID) [PMID 29513927]; MYC (IntAct/BioGRID) [PMID 21988832]; NEK2 (BIND/IntAct/HPRD) [PMID 15161910]; SFN (IntAct/BioGRID) [PMID 32707033]; SLC25A1 (IntAct/BioGRID) [PMID 32707033]; SLC25A10 (IntAct/BioGRID) [PMID 32707033]; SLC25A13 (IntAct/BioGRID) [PMID 32707033]; TOMM40 (BioGRID) [PMID 31536960]; TOMM5 (BioGRID) [PMID 31536960]; VAPA (IntAct/BioGRID) [PMID 32707033]; VDAC2 (BioGRID) [PMID 31536960]; VDAC3 (BioGRID) [PMID 31536960]; YME1L1 (IntAct/BioGRID) [PMID 32707033].
NEK11 is in a complex with NEK2 (CORUM) [PMID 15161910].